Acanthocytosis (HP:0001927)
Homo sapiens, Enrichr library Human Phenotype Ontology

Set type: genes associated with a phenotype
Resource: http://www.human-phenotype-ontology.org/

Genes (9):
APOB SLC4A1 XK GATA1 MTTP PANK2 VPS13A SC5D CYP4F22
